# sympathetic ophthalmia

Organism: Rattus norvegicus
Source: Rat Genome Database disease ontology annotations
Evidence codes: ISO sequence orthology

A panuveitis that is characterized by bilateral diffuse intraocular inflammation following penetrating trauma to an eye, has symptom blurry vision, watering, pain, and photophobia.

Genes annotated directly (1):
- RT1-Db1 (RT1 class II, locus Db1): susceptibility, ISO PMID:11222331; ISO PMID:9062965

Identifier: DOID:12029
Synonyms: sympathetic ophthalmias; sympathetic uveitides; sympathetic uveitis
Parent terms: is a autoimmune disease of eyes, ear, nose and throat; is a panuveitis
